Phenotype: Scapulohumeral muscular dystrophy
Species: Homo sapiens
Database: Human Phenotype Ontology gene annotations
Identifier: HP:0008970
Parent terms: is a Muscular dystrophy

Genes with this phenotype in their diseases (2):
- FRG1 (FSHD region gene 1): facioscapulohumeral muscular dystrophy 1 (OMIM:158900)
- SMCHD1 (structural maintenance of chromosomes flexible hinge domain containing 1): facioscapulohumeral muscular dystrophy 2 (OMIM:158901)
